oxidoreductase activity, acting on paired donors, with incorporation or reduction of molecular oxygen, another compound as one donor, and incorporation of one atom of oxygen
Gallus gallus, Gene Ontology annotations

Catalysis of an oxidation-reduction (redox) reaction in which hydrogen or electrons are transferred from each of two donors, and one atom of oxygen is incorporated into one donor.

Identifier: GO:0016716
Parent terms: is a monooxygenase activity; is a oxidoreductase activity, acting on paired donors, with incorporation or reduction of molecular oxygen
Child terms with annotated genes: C-4 methylsterol oxidase activity (2); tyrosinase activity (2); cholesterol 26-hydroxylase activity (1); fatty acid 2-hydroxylase activity (1)
Aspect: molecular function
Evidence codes: IEA electronic annotation

Genes annotated directly (1):
- CYP27A1 (cytochrome P450 family 27 subfamily A member 1): enables, IEA

Further genes annotated to more specific terms (5):
- CH25H (cholesterol 25-hydroxylase)
- FA2H (fatty acid 2-hydroxylase)
- MSMO1 (methylsterol monooxygenase 1)
- TYR (tyrosinase)
- TYRP1 (tyrosinase related protein 1)
